Organism: Mus musculus
Source: miEAA, miRWalk GO mature

microRNAs (41):
mmu-let-7b-5p, mmu-mir-100, mmu-miR-124-3p, mmu-miR-127-5p, mmu-miR-136-5p, mmu-miR-149-5p, mmu-miR-155-5p, mmu-miR-15a-5p, mmu-miR-16-5p, mmu-miR-17-5p, mmu-miR-181a-1-3p, mmu-miR-181a-5p, mmu-miR-181b-5p, mmu-miR-195a-5p, mmu-miR-1a-3p, mmu-miR-206-3p, mmu-miR-210-3p, mmu-miR-22-3p, mmu-miR-221-3p, mmu-miR-223-3p, mmu-miR-24-3p, mmu-miR-26a-5p, mmu-miR-301b-3p, mmu-miR-30e-5p, mmu-miR-324-3p,
mmu-miR-340-5p, mmu-miR-34a-5p, mmu-miR-34b-5p, mmu-miR-34c-5p, mmu-miR-362-5p, mmu-miR-411-3p, mmu-miR-425-5p, mmu-miR-449a-5p, mmu-miR-451a, mmu-miR-470-5p, mmu-miR-497a-5p, mmu-miR-503-5p, mmu-miR-541-5p, mmu-miR-758-3p, mmu-miR-7b-5p, mmu-miR-9-5p

microRNA set: GO0005741 mitochondrial outer membrane
